# Geleophysic dysplasia

Organism: Homo sapiens
Source: DisGeNET, all sources
Class: Congenital Abnormality

Score 0.3 or more (5):
- FBN1 (fibrillin 1)
- ADAMTSL2 (ADAMTS like 2)
- LTBP3 (latent transforming growth factor beta binding protein 3)
- SMAD2 (SMAD family member 2)
- TGFB1 (transforming growth factor beta 1)

Score below 0.1, mostly text-mined (5):
EGF, PRDX1, PRRX1, ADAMTSL4, ADAMTS17

UMLS: C3489726
